# USF2 (upstream transcription factor 2, c-fos interacting)

Organism: Homo sapiens
Source: ChEA3 tissue library, fibroblast
Content: genes co-expressed with the factor in samples of this tissue

Co-expressed genes (300):
SCAF1, TLE5, PPP1R9B, CSNK1G2, MLLT1, ZNF358, RAB11FIP3, ZNF865, TMEM259, BTBD2, PPP1R12C, UBXN6, SLC2A4RG, FKBP8, GRINA, CIC, MAP2K2, CEP170B, RABL6, ERF, TRAF7, AP2A1, NUCB1, NELFB, MINK1,
MGAT4B, GNB2, PLEKHM2, TMEM250, GRK2, MAP7D1, BAG6, WIZ, DNAJB2, ATXN7L3, PKN1, WDTC1, LZTS2, CIZ1, PPP6R1, SH3GLB2, PGAP6, MTA1, ZNF598, MAPKAPK2, REXO1, SLC4A2, LRFN4, TSC22D4, SNRNP70,
CTDNEP1, DVL1, ANAPC2, CLCN7, TBKBP1, CENPB, GIPC1, CLSTN1, TMEM240, PTPA, PTMS, SCRIB, INTS1, ABHD17A, NLGN2, ZBTB7B, PRKACA, PRKCSH, DAPK3, NSMF, UBALD1, PIP5K1C, STRN4, SDF4, CARM1,
CDC42BPB, UBTF, KLF16, GNA11, FZR1, FBRS, CTDSP1, ZNF777, EVI5L, ZDHHC8, GNAI2, TAOK2, RING1, SYMPK, KIFC2, LAMP1, CNOT12, SLC38A10, DLG4, UPF1, ZMIZ2, SCYL1, PRR12, TBC1D9B, DGKZ,
GSK3A, CLIP2, AKT1, SORBS3, APH1A, ZC3H7B, MGRN1, SYDE1, IRAK1, U2AF2, INF2, SELENON, AP2A2, TFE3, TNK2, CD81, RAB5C, LMF2, LEMD2, ARHGDIA, MEGF8, PLXNB2, SBNO2, INPPL1, PNPLA6,
SRC, ATN1, ABCA2, RAPGEF1, ARFGAP1, ABR, MIB2, MAN2B1, HOMER3, PIK3R2, EPN1, CTSZ, SUPT5H, MARK4, DLST, LRP3, FURIN, HNRNPUL2-BSCL2, CAPN15, STX5, SLC66A2, EML3, SKI, PLXNA1, MED25,
RAB35, CLPTM1, NOP53, ABL1, FKBP10, TNRC18, SENP3, DAB2IP, ZNF512B, MAZ, ZNF787, ARHGEF25, SART1, SF3A2, LLGL1, FBXL19, RFNG, TBC1D10B, EHBP1L1, NFE2L1, ZFTRAF1, MAST2, CTB-50L17.10, RPS6KA4, STK11,
TTYH3, MLLT6, ULK1, MOGS, GTPBP6, BCAR1, REPIN1, CUEDC1, HNRNPUL1, HIRA, NCOR2, FSCN1, PPDPF, EMILIN1, NACC1, ARAP1, EXOC7, CNOT3, MPRIP, PBX2, AP3D1, USP20, PPP6R2, VEGFB, LONP1,
MYO9B, GDI1, CORO1B, NUMA1, LIMK1, PLXND1, PHF1, ADD1, ZNF205, AKT1S1, INO80E, GNB1, MRC2, PCNX3, FBXW5, ZNF282, FOXO4, KDELR1, RXRB, HDAC5, NIBAN2, CACTIN, SH2B1, RXRA, PEX5,
PPP1R18, ZBTB47, PACS1, WDR81, APP, RIN3, CHD3, TGFB1, RARA, ADAM15, LZTR1, FBRSL1, NADK, ARHGAP23, TRIP6, MBD3, KCTD17, LRP10, RPL28, KMT2B, NAGLU, RRBP1, NEURL4, ZNF653, KHSRP,
ZSWIM8, BAX, CLASRP, SLC39A7, COL6A2, CCAR2, FAM20C, MMP14, ACIN1, DGCR2, PRRC2A, RAB1B, DNM2, CALM3, RAI1, SF1, TRIM8, FLII, MAPK3, SSBP4, CPSF1, POFUT2, BCL9L, MYO1C, TMEM129,
EEF2, GANAB, HDAC7, RAB3IL1, SMG5, ZBTB22, EVA1B, RUSF1, LTBP3, P3H3, SBF1, HDGF, ATXN2L, ZBTB12, PFKL, HGS, ARL8A, TMEM94, TSPAN17, ZFAND3, TNFSF12, SCAP, SPINDOC, DVL3, LDB1
